abnormal tumor necrosis factor secretion
Mus musculus (genes given as human orthologs), Harmonizome dataset MPO Gene-Phenotype Associations

anomaly in the production or release of a serum glycoprotein produced by activated macrophages and NK cells and involved in initiating local inflammatory responses, particularly by its action on the endothelium of local blood vessels; its actions result in increased vascular permeability and induction of expression of adhesion molecules on the endothelium (Mammalian Phenotype Ontology, MP_0008556)

Link: http://www.informatics.jax.org/searches/Phat.cgi?id=MP:0008556
Set type: phenotype
Association: gene-phenotype associations from phenotyping studies of knockout mice
Measurement: association by various assays depending on phenotype

Genes (172):
AZI2, NFKBIZ, FCMR, MMP7, IRAK4, TBK1, PRF1, PILRB, DUSP1, FYN, CLEC6A, PYCARD, NOD1, FCER1G, IL1R1, POMC, CLEC4D, CD44, CCR1, NLRC3, CD69, SPP1, MUC2, CCR2, TNFRSF14,
PIK3CG, STK17B, HLA-DQB1, IL1B, ASH1L, CD1D, LGALS3BP, TLR4, GFI1, STIM1, GIMAP1-GIMAP5, MAPKAPK2, PDE4B, CBLB, CORO1A, MGAT5, LGALS3, IFNB1, ADORA3, TLR1, SLC15A4, TIMD4, CNPY3, CD14, CD300A,
CCR4, DUSP4, ITGAX, AIRE, MAVS, VAV1, NFKB2, NCKAP1L, CARD9, RETNLB, CD274, SYK, IRF5, MAP3K8, CD200R1, IRAK2, SIGLEC1, MYO1G, PLA2G2D, DMD, TNF, TLR7, BPIFA1, SERPINB1, TNFRSF10A,
SELENOK, DHX58, STX11, IL18, CCR6, SSTR4, TLR9, CLIC4, SASH3, TREML1, DUSP10, TLR6, BIRC3, TOLLIP, IFNAR1, SIT1, APOE, LTA, MIR155, TIMP3, B3GNT2, CD36, NOD2, GRN, TICAM2,
B3GNT6, RC3H2, LBP, HSF1, TIRAP, GPR34, HIF1A, PELI1, CD19, MMP28, PTGS2, RIPK2, IDO1, B2M, APBA3, UACA, ADRB2, MERTK, FADS1, AIM2, NCOA3, GPR65, MARCHF1, PBK, LGMN,
CLEC4E, ZC3H12A, NME2, TICAM1, IFNGR1, IER3, CR2, TRAFD1, IFIT2, IKBKG, TLR2, TRAF6, TANK, TRIM27, TNFSF14, SOD3, IRAK3, FASTK, UNC93B1, SOCS2, TIPE2, IDO2, PLA2G4A, PIGR, RABGEF1,
TRPV1, CXCL6, GNAI2, TAX1BP1, PTPN2, TNIP1, PRKCE, MYD88, MAP4K1, ADORA2B, LY96, FFAR2, FOS, LPAR2, NFKBIB, RASGRF2, CCAR2, NFKB1, RHBDF2, ARRB2, NFATC2, NFIL3
